# ncrna processing

Organism: Homo sapiens
Source: Harmonizome dataset GO Biological Process Annotations 2015
Set type: biological process

Any process that results in the conversion of one or more primary non-coding RNA (ncRNA) transcripts into one or more mature ncRNA molecules. (Gene Ontology, GO_0034470)

Genes (256):
MOCS3, NOL11, NOP56, AGO3, POP7, TPRKB, TRMT44, MTFMT, DDX51, YBEY, METTL1, TENT4B, HEATR1, PRORP, PUS3, NOL9, INTS10, CLP1, AGO1, EXOSC1, ERI3, TRMT5, KARS1, NSUN5, DCAF13,
METTL2B, WDR4, LSM6, OSGEPL1, UTP3, BYSL, NOL6, RRP1, WDR46, MTO1, RRP9, POP5, SRFBP1, PUSL1, FDXACB1, INTS1, MRM2, RRP8, GAR1, UTP14C, RPL5, RPS21, TRUB2, TSEN15, MTREX,
SBDS, TRMT10A, SMAD1, TUT1, INTS2, AARS1, LIN28A, POP4, TRMT1L, UTP6, INTS12, TRMT6, ADAR, TYW3, RPL14, METTL25B, CDK5RAP1, ADAT3, DUS1L, DGCR8, UTP18, EXOSC7, RPL26, SUV39H1, WDR55,
TP53RK, SRRT, TRMT2B, EXOSC10, TFB1M, SART1, ELAC1, NSA2, UTP11, ELP3, MPHOSPH6, HSD17B10, POP1, USB1, MRM1, DUS3L, NOP58, UTP4, TRNT1, INTS11, DROSHA, RBFA, RRP36, RPS8, TFB2M,
ELAC2, FTSJ3, RPP25, DKC1, GTF2H5, NAF1, DIS3, ADAT1, QTRT2, RPP30, RPL35A, KRR1, DIMT1, EXOSC6, SMAD3, MRM3, PUS1, UTP15, NOP10, NOP14, NSUN4, INTS3, ADAT2, LAGE3, BUD23,
URM1, TRMT10C, WDR36, GTPBP3, ALKBH8, CTU2, SAMTOR, DIS3L, TYW1, PRKRA, RRP7A, AGO4, RPF1, TYW5, WDR12, GEMIN4, SMAD2, TSEN2, RPL11, TRMT61A, DIS3L2, EXOSC4, CTU1, NGDN, EIF4A3,
UTP14A, THG1L, RPS7, INTS9, UTP23, C1D, DDX47, TRUB1, RPS15, TSR3, NOC4L, TARBP2, NOL8, RPF2, WDR3, RPS16, TYW2, QTRT1, RPS14, PUS10, LCMT2, NOLC1, RPS17, TSEN54, DUS2,
DICER1, INTS8, INTS5, PUS7L, EXOSC5, TRMT11, MTERF4, OSGEP, RPSA, RPS19, RPS6, METTL2A, PTCD1, RPS24, INTS4, FRG1, WBP11, SARS1, TRDMT1, EXOSC9, FARS2, NOP2, UTP25, LIN28B, TRMT13,
DDX56, RPP40, PES1, MPHOSPH10, PA2G4, EXOSC8, DDX1, RPS28, GRSF1, TRPT1, NPM3, FCF1, RNASEL, RPP38, TYW1B, TUT4, RTRAF, PDCD11, EMG1, ISG20, CDKAL1, RPP21, IMP4, RPL7, INTS7,
TRMT61B, EXOSC3, CHD7, NHP2, METTL16, UTP20, ERI1, TRMT1, INTS6, AGO2, DDX21, TRIT1, SIRT1, IMP3, LAS1L, FTSJ1, TRMT9B, RRP1B, BOP1, TBL3, METTL15, TRMU, RTCB, TSLIG1, FBL,
PUS7, EXOSC2, TSR2, NSUN2, SSB, DUS4L

Link: http://amigo.geneontology.org/amigo/term/GO:0034470
